Organism: Xenopus laevis
Source: Alliance of Genome Resources disease annotations
Evidence codes: IEA electronic annotation

Associated genes (2):
- dnajb11.L (DnaJ heat shock protein family (Hsp40) member B11 L homeolog): implicated via orthology, IEA based on DNAJB11 (Hsa)
- dnajb11.S (DnaJ heat shock protein family (Hsp40) member B11 S homeolog): implicated via orthology, IEA based on DNAJB11 (Hsa)

Disease: polycystic kidney disease 6
An autosomal dominant polycystic kidney disease characterized by the development of multiple small renal cysts and progression to renal insufficiency or end-stage renal disease (ESRD) most often after the sixth decade that has material basis in heterozygous mutation in the DNAJB11 gene on chromosome 3q27.
Identifier: DOID:0060951
Synonyms: DNAJB11-RELATED CONDITION; PKD6; Polycystic Kidney Disease 6 with or without Polycystic Liver Disease
Parent terms: is a autosomal dominant polycystic kidney disease
